Organism: Mus musculus
Source: miEAA, miRBase Seed family mature

microRNAs (1):
- mmu-miR-7065-3p

microRNA set: UGGUUUU
